iModulon: SLO iModulon
Species: Streptococcus pyogenes
Database: iModulonDB, dataset modulome
Category: Uncharacterized
Method: independent component analysis of an RNA expression compendium
Expression variance explained: 0.87%

Member genes:
- SP5448_00870: N-acetylglucosamine-1-phosphate uridyltransferase [Function unknown]
- SP5448_00875: NAD glycohydrolase inhibitor [Function unknown]
- slo (SP5448_00880): alveolysin [Cell wall/membrane/envelope biogenesis]
- SP5448_00885: hypothetical protein [Function unknown]
- ulaC (SP5448_00925): PTS system ascorbate-specific transporter subunit IIA [Carbohydrate transport and metabolism]
